# PD091235

Organism: Homo sapiens
Source: Probes & Drugs

Targets (4):
- OPRK1 (opioid receptor kappa 1): cellular pActivity 5.86
- OPRL1 (opioid related nociceptin receptor 1): cellular pActivity 8.27
- OPRD1 (opioid receptor delta 1): cellular pActivity 5.51
- OPRM1 (opioid receptor mu 1): cellular pActivity 6.85
